Organism: Homo sapiens
Source: Enrichr library PFOCR Pathways 2023
Set type: genes read from a pathway figure of a published paper
Resource: https://pfocr.wikipathways.org/

Genes (11):
TF ZNRF3 TRF SMAD1 RNF43 SMAD5 BMP4 SMAD2 SMAD3 APC SMAD4

Gene set: PMC7660084 F1
Study: PMC7660084
